positive regulation of prostaglandin biosynthetic process
Canis lupus familiaris, Gene Ontology annotations

Any process that activates or increases the frequency, rate or extent of the chemical reactions and pathways resulting in the formation of prostaglandin.

Identifier: GO:0031394
Synonyms: positive regulation of prostaglandin anabolism; positive regulation of prostaglandin biosynthesis; positive regulation of prostaglandin formation; positive regulation of prostaglandin synthesis; up regulation of prostaglandin biosynthetic process; up-regulation of prostaglandin biosynthetic process
Parent terms: is a regulation of prostaglandin biosynthetic process; is a positive regulation of unsaturated fatty acid biosynthetic process
Regulates: positively regulates prostaglandin biosynthetic process
Aspect: biological process
Evidence codes: IEA electronic annotation

Genes annotated directly (3):
- IL1B (interleukin 1 beta): involved in, IEA
- PLAA (phospholipase A2 activating protein): involved in, IEA
- PLA2G3 (phospholipase A2 group III): involved in, IEA
